Organism: Homo sapiens
Source: Alliance of Genome Resources disease annotations
Evidence codes: IEA electronic annotation

Associated genes (1):
- NGF (nerve growth factor): marker via orthology, IEA based on Ngf (Rno)

Disease: separation anxiety disorder
An anxiety disorder that involves the feeling of excessive and inappropriate levels of anxiety over being separated from a person to whom the individual has a strong emotional attachment or place.
Identifier: DOID:10685
Synonyms: separation anxiety
Parent terms: is a anxiety disorder; is a Neurodevelopmental Disorders
